# protein translocation chaperone activity

Organism: Schizosaccharomyces pombe
Source: Gene Ontology annotations
Aspect: molecular function
Evidence codes: ISO sequence orthology

Binding to the exposed unfolded portion of a polypeptide as it emerges from a membrane translocation channel/pore to drive its unidirectional transport across a membrane. Iterative cycles of ATP-dependent binding/rebinding by the chaperone prevents back sliding and drive vectorial transport.

Genes annotated directly (1):
- ssc1 (chaperone Ssc1): enables, ISO

Identifier: GO:0140388
Parent terms: is a protein carrier activity; is a ATP-dependent activity
